Indeterminate Dendritic Cell Tumor
Homo sapiens, Harmonizome dataset DisGeNET Gene-Disease Associations

Link: https://www.disgenet.org/browser/0/1/0/C2825741
Set type: disease
Association: gene-disease associations curated from genetic association studies
Measurement: genetic association by data aggregation from genome-wide association and other genetic association studies

Genes (7):
CD1A, CD207, CD68, ETV3, F13A1, S100A1, S100B
